regulation of potassium ion export across plasma membrane
Canis lupus familiaris, Gene Ontology annotations

Any process that modulates the frequency, rate or extent of potassium ion export across the plasma membrane.

Identifier: GO:1903764
Parent terms: is a regulation of potassium ion transmembrane transport
Regulates: regulates potassium ion export across plasma membrane
Child terms with annotated genes: negative regulation of potassium ion export across plasma membrane (5); positive regulation of potassium ion export across plasma membrane (1)
Aspect: biological process
Evidence codes: IEA electronic annotation

Genes annotated directly (3):
- DLG1 (discs large MAGUK scaffold protein 1): involved in, IEA
- KCNIP2 (potassium voltage-gated channel interacting protein 2): involved in, IEA
- WNK4 (WNK lysine deficient protein kinase 4): involved in, IEA

Further genes annotated to more specific terms (5):
KCNE3, KCNE5, KCNH2, NEDD4, NEDD4L
